heme binding
Rattus norvegicus, Gene Ontology annotations

Binding to a heme, a compound composed of iron complexed in a porphyrin (tetrapyrrole) ring.

Identifier: GO:0020037
Synonyms: haem binding
Parent terms: is a tetrapyrrole binding
Aspect: molecular function
Evidence codes: IBA biological aspect of ancestor; IDA direct assay; IEA electronic annotation; IPI physical interaction; ISO sequence orthology; ISS sequence or structural similarity; NAS non-traceable author statement

Genes annotated directly (25):
- Abcb6 (ATP binding cassette subfamily B member 6): enables, IBA; IEA; ISO
- Cyb561d2 (cytochrome b561 family, member D2): enables, ISS; IBA; IEA; ISO
- Cyb5r4 (cytochrome b5 reductase 4): enables, IDA PMID:11913972; IEA; IBA
- Cygb (cytoglobin): enables, IDA PMID:11320098; IEA; IBA
- Cyp11b2 (cytochrome P450, family 11, subfamily b, polypeptide 2): enables, IEA; ISS
- Cyp21a1 (cytochrome P450, family 21, subfamily a, polypeptide 1): enables, IEA; ISS; IBA; ISO
- Cyp2e1 (cytochrome P450, family 2, subfamily e, polypeptide 1): enables, IEA; ISS; IBA; ISO
- Cyp4f1 (cytochrome P450, family 4, subfamily f, polypeptide 1): enables, IDA PMID:11980497; IEA
- Cyp4f4 (cytochrome P450, family 4, subfamily f, polypeptide 4): enables, IDA PMID:11980497; IEA
- Flvcr1 (FLVCR choline and heme transporter 1): enables, IBA
- Flvcr2 (FLVCR choline and putative heme transporter 2): enables, ISS; IBA; ISO
- Gucy1b1 (guanylate cyclase 1 soluble subunit beta 1): enables, IDA PMID:11688978; IEA
- Hba-a3 (hemoglobin alpha, adult chain 3): enables, IDA PMID:6284505; IEA
- Hbe2 (hemoglobin, epsilon 2): enables, IDA PMID:8882731; IEA
- Hbg1 (hemoglobin subunit gamma 1): enables, IDA PMID:8882731; IEA
- Hebp1 (heme binding protein 1): enables, IBA; ISO
- Hebp2 (heme binding protein 2): enables, IBA
- Hmox1 (heme oxygenase 1): enables, IDA PMID:12044160; IBA; ISO
- Hmox2 (heme oxygenase 2): enables, IBA
- Mb (myoglobin): enables, NAS PMID:14766675; IEA
- Nos1 (nitric oxide synthase 1): enables, IDA PMID:1383204; IEA
- Prdx1 (peroxiredoxin 1): enables, IPI with heme PMID:7577926
- Sdhd (succinate dehydrogenase complex subunit D): enables, ISS; IBA; ISO
- Slc48a1 (solute carrier family 48 member 1): enables, IBA; IEA; ISO
- Suox (sulfite oxidase): enables, IDA PMID:8276806; IEA; IBA

Genes annotated directly: enables, ISS; IEA; ISO (5):
Pgrmc1, Ambp, Nox3, Jak2, Pgrmc2

Genes annotated directly: enables, IEA (64):
- AABR07004560.1
- AABR07054614.1
- Adgb (androglobin)
- Cyba (cytochrome b-245 alpha chain)
- Cyc1 (cytochrome c-1)
- Cycsl2 (cytochrome c, somatic like 2)
- Cyp11b1 (cytochrome P450, family 11, subfamily b, polypeptide 1)
- Cyp11b2l1 (cytochrome P450, family 11, subfamily b, polypeptide 2 like 1)
- Cyp1a1 (cytochrome P450, family 1, subfamily a, polypeptide 1)
- Cyp20a1 (cytochrome P450, family 20, subfamily a, polypeptide 1)
- Cyp24a1 (cytochrome P450, family 24, subfamily a, polypeptide 1)
- Cyp26a1 (cytochrome P450, family 26, subfamily a, polypeptide 1)
- Cyp26b1 (cytochrome P450, family 26, subfamily b, polypeptide 1)
- Cyp26c1 (cytochrome P450, family 26, subfamily C, polypeptide 1)
- Cyp27b1 (cytochrome P450, family 27, subfamily b, polypeptide 1)
- Cyp2c55 (cytochrome P450, family 2, subfamily c, polypeptide 55)
- Cyp2c66 (cytochrome P450, family 2, subfamily c, polypeptide 66)
- Cyp2j10 (cytochrome P450, family 2, subfamily j, polypeptide 10)
- Cyp39a1 (cytochrome P450, family 39, subfamily a, polypeptide 1)
- Cyp3a18 (cytochrome P450, family 3, subfamily a, polypeptide 18)
- Cyp3a2 (cytochrome P450, family 3, subfamily a, polypeptide 2)
- Cyp3a23-3a1 (cytochrome P450, family 3, subfamily a, polypeptide 23-polypeptide 1)
- Cyp3a62 (cytochrome P450, family 3, subfamily a, polypeptide 62)
- Cyp3a73 (cytochrome P450, family 3, subfamily a, polypeptide 73)
- Cyp3a9 (cytochrome P450, family 3, subfamily a, polypeptide 9)
- Cyp4a1 (cytochrome P450, family 4, subfamily a, polypeptide 1)
- Cyp4a2 (cytochrome P450, family 4, subfamily a, polypeptide 2)
- Cyp4a2l1 (cytochrome P450, family 4, subfamily a, polypeptide 2 like 1)
- Cyp4a3 (cytochrome P450, family 4, subfamily a, polypeptide 3)
- Cyp4a8 (cytochrome P450, family 4, subfamily a, polypeptide 8)
- Cyp4b1 (cytochrome P450, family 4, subfamily b, polypeptide 1)
- Cyp4f17 (cytochrome P450, family 4, subfamily f, polypeptide 17)
- Cyp4f18 (cytochrome P450, family 4, subfamily f, polypeptide 18)
- Cyp4f37 (cytochrome P450, family 4, subfamily f, polypeptide 37)
- Cyp4f39 (cytochrome P450, family 4, subfamily f, polypeptide 39)
- Cyp4f40 (cytochrome P450, family 4, subfamily f, polypeptide 40)
- Cyp4f5 (cytochrome P450, family 4, subfamily f, polypeptide 5)
- Cyp4f6 (cytochrome P450, family 4, subfamily f, polypeptide 6)
- Cyp4v3 (cytochrome P450, family 4, subfamily v, polypeptide 3)
- Cyp4x1 (cytochrome P450, family 4, subfamily x, polypeptide 1)
- Cyp7a1 (cytochrome P450 family 7 subfamily A member 1)
- Cyp7b1 (cytochrome P450 family 7 subfamily B member 1)
- Cyp8b1 (cytochrome P450 family 8 subfamily B member 1)
- Duox2 (dual oxidase 2)
- Epx (eosinophil peroxidase)
- Fa2h (fatty acid 2-hydroxylase)
- Gucy1a1 (guanylate cyclase 1 soluble subunit alpha 1)
- Gucy1a2 (guanylate cyclase 1 soluble subunit alpha 2)
- Gucy1b2 (guanylate cyclase 1 soluble subunit beta 2)
- Hbb-bs (hemoglobin, beta adult s chain)
- Hbe1 (hemoglobin subunit epsilon 1)
- Hbq1b (hemoglobin subunit theta 1B)
- Ido1 (indoleamine 2,3-dioxygenase 1)
- Ido2 (indoleamine 2,3-dioxygenase 2)
- LOC100911718 (cytochrome P450 2C6-like)
- LOC100912642 (cytochrome P450 2J3-like)
- LOC134483996 (cytochrome P450 2C7-like)
- LOC134484015 (cytochrome P450 2C6-like)
- Lpo (lactoperoxidase)
- Mpo (myeloperoxidase)
- mt-Co1 (cytochrome c oxidase I, mitochondrial)
- Ngb (neuroglobin)
- Ptgs1 (prostaglandin-endoperoxide synthase 1)
- Tpo (thyroid peroxidase)

Genes annotated directly: enables, IEA; IBA (42):
Cyp2u1, Cyb5a, Hbbl1, Cyp2c23, Cyp2b21, Cyp2b12, Cyp2c13, LOC120098584, Hba-a1, Hbz, Cyp2w1, Cyp2ab1, Cyp2b1, Cyp2g1, Cyp2c7, Cyp2j4, Cyp2c12, Cyp2j3, Cyp2c11, Cyp2a3, Cyp2ac1, Hbb-b1, Cyp2c22, Cyp2j16, Cyp2b14,
Cyp2s1, Cyp2c24, Hbb-b2, Cyp2b15, Cyp2f4, Cyp2a2, ENSRNOG00000070249, Hbb-bt, Hba-a2, Cyp2d5, LOC103691092, Cyp2t1, Cyp2d1, Cyp2c7l1, Cyp2d2, Cyp2d3, Cyp2b2

Genes annotated directly: enables, IEA; ISO (17):
- Cbs (cystathionine beta synthase)
- Cyb5d2 (cytochrome b5 domain containing 2)
- Cybb (cytochrome b-245 beta chain)
- Cycs (cytochrome c, somatic)
- Cyct (cytochrome c, testis)
- Cyp11b3 (cytochrome P450, family 11, subfamily b, polypeptide 3)
- Cyp19a1 (cytochrome P450, family 19, subfamily a, polypeptide 1)
- Cyp2r1 (cytochrome P450, family 2, subfamily r, polypeptide 1)
- Cyp46a1 (cytochrome P450, family 46, subfamily a, polypeptide 1)
- Cyp51 (cytochrome P450, family 51)
- Dgcr8 (DGCR8 microprocessor complex subunit)
- Hccs (holocytochrome c synthase)
- Nos2 (nitric oxide synthase 2)
- Nos3 (nitric oxide synthase 3)
- Pxdn (peroxidasin)
- Stc2 (stanniocalcin 2)
- Thap4 (THAP domain containing 4)

Genes annotated directly: enables, ISO (8):
Alb, Fech, Kcnh7, Nr1d1, Rsad1, Sdhc, Steap1, Steap4

Genes annotated directly: enables, ISS; ISO (6):
Nox4, Eif2ak1, Hrgl1, Steap3, Hrg, Src

Genes annotated directly: enables, IEA; IBA; ISO (9):
- LOC134485234 (cytochrome P450 2C6-like)
- Cyp2d4 (cytochrome P450, family 2, subfamily d, polypeptide 4)
- Cyp2c6 (cytochrome P450, family 2, subfamily C, polypeptide 6)
- Cat (catalase)
- Tdo2 (tryptophan 2,3-dioxygenase)
- Cyp2a1 (cytochrome P450, family 2, subfamily a, polypeptide 1)
- Cyb5b (cytochrome b5 type B)
- Cyp2c6v1l1 (cytochrome P450, family 2, subfamily C, polypeptide 6, variant 1 like 1)
- Cyp2b3 (cytochrome P450, family 2, subfamily b, polypeptide 3)

Genes annotated directly: enables, IEA; ISS; ISO (9):
Cyp11a1, Cyp17a1, Cyp1a2, Cyp1b1, Cyp27a1, Duox1, Ptgis, Ptgs2, Tbxas1
